Organism: Mus musculus
Source: Enrichr library MGI Mammalian Phenotype Level 4 2024
Set type: genes associated with a phenotype
Resource: http://www.informatics.jax.org/

Genes (16):
Bmp7, Chuk, Dync2i2, En1, Fgfr2, Fuz, Grem1, Hand2, Jag2, Lrp4, Mycn, Reck, Rspo2, Sfn, Sp8, TP63

Gene set: Abnormal Apical Ectodermal Ridge Morphology MP:0001676
